GO term: regulation of phosphatase activity
Species: Homo sapiens
Database: Gene Ontology annotations
Description: Any process that modulates the rate or frequency of phosphatase activity. Phosphatases catalyze the hydrolysis of phosphoric monoesters, releasing phosphate.
Identifier: GO:0010921
Parent terms: is a regulation of dephosphorylation; is a regulation of hydrolase activity
Child terms with annotated genes: positive regulation of phosphatase activity (3); negative regulation of phosphatase activity (6)
Aspect: biological process
Evidence codes: IMP mutant phenotype; ISS sequence or structural similarity

Genes annotated directly (2):
- CDK5RAP3 (CDK5 regulatory subunit associated protein 3): involved in, IMP PMID:21283629
- PPP1R17 (protein phosphatase 1 regulatory subunit 17): involved in, ISS

Further genes annotated to more specific terms (9):
CHP2, CHP1, MTMR9, EPM2A, BMP2, ARPP19, MT-RNR1, MAST3, URI1
